# Spiperone

Organism: Homo sapiens
Source: Harmonizome dataset CTD Gene-Chemical Interactions
Set type: chemical
Association: gene-chemical associations by manual literature curation
Measurement: association by literature curation

An azaspiro compound that is 1,3,8-triazaspiro[4.5]decane which is substituted at positions 1, 4, and 8 by phenyl, oxo, and 4-(p-fluorophenyl)-4-oxobutyl groups, respectively. (Chemical Entities of Biological Interest Ontology, CHEBI_9233)

Genes (12):
DRD4 ADRA1A HTR1A HTR2A TH DRD3 SLC22A2 NR3C1 HTR7 DRD1 ABCB1 DRD2

Link: http://ctdbase.org/detail.go?type=chem&acc=D013134
